TG(16:1(9Z)/20:2n6/16:1(9Z))
Homo sapiens, Harmonizome dataset HMDB Metabolites of Enzymes

Link: http://www.hmdb.ca/metabolites/HMDB48787
Set type: metabolite
Association: protein-metabolite associations by manual literature curation
Measurement: association by literature curation

Genes (34):
- MOGAT2 (monoacylglycerol O-acyltransferase 2)
- LIPA (lipase A, lysosomal acid type)
- MGLL (monoglyceride lipase)
- PNLIPRP1 (pancreatic lipase related protein 1)
- LIPC (lipase C, hepatic type)
- PLB1 (phospholipase B1)
- APOA1 (apolipoprotein A1)
- MOGAT1 (monoacylglycerol O-acyltransferase 1)
- CPT1A (carnitine palmitoyltransferase 1A)
- PNPLA3 (patatin like domain 3, 1-acylglycerol-3-phosphate O-acyltransferase)
- DGAT2 (diacylglycerol O-acyltransferase 2)
- APOC3 (apolipoprotein C3)
- SLC27A1 (solute carrier family 27 member 1)
- CEL (carboxyl ester lipase)
- DGAT1 (diacylglycerol O-acyltransferase 1)
- CES1 (carboxylesterase 1)
- PNLIP (pancreatic lipase)
- MTTP (microsomal triglyceride transfer protein)
- CPT2 (carnitine palmitoyltransferase 2)
- CD36 (CD36 molecule (CD36 blood group))
- P4HB (prolyl 4-hydroxylase subunit beta)
- LIPG (lipase G, endothelial type)
- PNPLA4 (patatin like domain 4, phospholipase and triacylglycerol lipase)
- LPL (lipoprotein lipase)
- MOGAT3 (monoacylglycerol O-acyltransferase 3)
- APOB (apolipoprotein B)
- APOA5 (apolipoprotein A5)
- LIPE (lipase E, hormone sensitive type)
- CETP (cholesteryl ester transfer protein)
- APOE (apolipoprotein E)
- APOA4 (apolipoprotein A4)
- PNLIPRP2 (pancreatic lipase related protein 2 (gene/pseudogene))
- LIPF (lipase F, gastric type)
- CPT1B (carnitine palmitoyltransferase 1B)
